Term: Charcot-Marie-Tooth disease type 3
Species: Homo sapiens
Database: DISEASES (Jensen lab), knowledge channel; confidence from 1 to 5
Description: A Charcot-Marie-Tooth disease that is characterized by motor and sensory peripheral neuropathies caused by demyelination.
Identifier: DOID:0050540
Synonyms: CMT3; Dejerine Sottas disease; Dejerine-Sottas hypertrophic neuropathy; Dejerine Sottas neuropathy; Dejerine-Sottas neuropathy, autosomal dominant; Dejerine Sottas syndrome
Parent terms: is a autosomal dominant disease; is a autosomal recessive disease; is a Charcot-Marie-Tooth disease

Genes annotated directly: confidence 4, UniProtKB-KW (4):
- EGR2 (early growth response 2)
- GJB1 (gap junction protein beta 1)
- PMP22 (peripheral myelin protein 22)
- PRX (periaxin)
